ZBTB16 (Homo sapiens): relations recorded in MSigDB transcription factor motif sets

ZBTB16 has its expression controlled by CUX1; FOXF2; FOXO1; LEF1; MEIS1; MYOD1; MYOG; NHLH1; PAX2; REPIN1; TCF3; UBP1.